Organism: Homo sapiens
Source: KEA3, PhosD.All library
Content: substrates predicted by PhosD

Predicted substrates (299):
ABI1 ABL1 ABL2 AJUBA ARHGAP32 ARHGEF16 ARID2 ARRB1 ARRB2 ASAP1 ASAP2 ATF2 BAIAP2 BCAR1 BCL11A BCL11B BCR BLM BMX BTK CASS4 CBL CBLB CBLC CBLL1
CBX3 CBX4 CBX8 CD79A CDC5L CENPS CENPT CHD3 CHD4 CHD7 CNTFR CPNE1 CRK CRKL CRYAA CRYAB CSF2RB CSK DCUN1D1 DDX1 DDX17 DDX18 DDX19A DDX3X DDX41
DDX5 DDX6 DHX15 DHX9 DMAP1 DNMT1 DOCK1 DOCK3 EFS EIF2S1 EIF4A1 EIF4A3 EP400 EPHA3 EPHB2 EPHB3 ESYT1 EZH2 F13A1 FANCM FCGR2B FCGR2C FGFR1 FGR FLNA
FLNB FLNC FLT1 FN1 FOXP1 FUBP3 FYN GATA1 GATA4 GHR GRAP2 GRB2 H2AC11 H2AC20 H2AX H2AZ1 H2BC18 H2BC3 H3-3A H3-4 H3C1 H3C13 H4C16 HAT1 HCK
HELLS HIC1 HIVEP2 HNF1A HNRNPK HSPB1 HSPB8 ICAM1 IGF1R IGSF21 IGSF8 IL4R INPPL1 ITK ITSN2 KAT5 KAT8 KDM1A KDR KHDRBS1 KHDRBS2 KHDRBS3 KIT KLF11 KLF4
LASP1 LATS1 LCP2 LIG3 LIMA1 LIMK1 LMO4 LMO7 LYN MATR3 MET MEX3B MICAL1 MORF4L1 MST1R MTA1 MTA2 MTA3 MYB MYCBP2 MYOF MYRF NAA10 NCK1 NCK2
NCKIPSD NCOR1 NEBL NEDD4L NEDD9 NFASC NFATC1 NFATC2 NFATC4 NFKB1 NKX2-1 NTRK1 NUFIP1 PAX7 PBRM1 PCBP1 PCBP2 PDGFRA PDGFRB PIK3C2B PIK3CA PIK3R1 PIK3R2 PIK3R3 PLA2G4A
PLAGL2 POT1 POU5F1 PRICKLE3 PRKCA PRKCD PRKCE PRMT2 PRMT3 PSMA5 PTPN11 PTPRO PTPRS PXN QKI RAG1 RBAK RBM10 RBPJ RELA RGS3 RIN1 RIN3 RNGTT RPA1
RPA2 RPA3 RPL8 RPS11 RPS3 SAMSN1 SF1 SF3A2 SFN SH2D4A SH3BP4 SH3GL1 SH3GLB1 SH3KBP1 SHANK2 SHANK3 SHB SHC1 SIX3 SMARCA4 SMARCA5 SMARCAD1 SMARCC1 SMARCC2 SMURF1
SMURF2 SOCS1 SORBS2 SORBS3 SOS1 SOS2 SP1 SPTAN1 SQSTM1 SRC SRCAP SRGAP1 SRGAP2 STAT2 STAT3 STAT5A STAT5B SUPT6H SUV39H1 SUV39H2 SUZ12 SYK TAB2 TBX5 TERF1
TERF2IP TES TGFB1I1 TGM1 TJP2 TNK2 TNS1 TP53 TP53BP2 TP63 TP73 TRIP6 TSFM UBASH3A UBASH3B VAV1 VAV2 VAV3 VCAM1 WIZ YBX1 YWHAB YWHAE YWHAG YWHAQ
YWHAZ YY1 ZAP70 ZBTB1 ZBTB25 ZBTB7B ZEB1 ZEB2 ZFPM2 ZHX1 ZHX2 ZNF235 ZNF24 ZNF302 ZNF324 ZNF384 ZNF460 ZNF566 ZNF649 ZNF689 ZNF8 ZNF827 ZNF829 ZNF839

Kinase: NEK3 (NIMA related kinase 3)
